# snRNA catabolic process (GO:0016076)

Organism: Homo sapiens
Source: miEAA, GO Annotations indirect mature

microRNAs (80):
hsa-miR-26b-5p, hsa-miR-1288-5p, hsa-miR-6785-5p, hsa-miR-6792-3p, hsa-miR-30b-3p, hsa-miR-6744-3p, hsa-miR-7106-5p, hsa-miR-6765-3p, hsa-miR-6788-5p, hsa-miR-5787, hsa-miR-619-3p, hsa-miR-6778-3p, hsa-miR-3622b-3p, hsa-miR-3913-5p, hsa-miR-485-5p, hsa-miR-578, hsa-miR-3663-5p, hsa-miR-149-3p, hsa-miR-6848-3p, hsa-miR-4307, hsa-miR-6792-5p, hsa-miR-5009-3p, hsa-miR-125a-3p, hsa-miR-4728-5p, hsa-miR-6843-3p,
hsa-miR-3689a-3p, hsa-miR-526b-5p, hsa-miR-3622a-3p, hsa-miR-3122, hsa-miR-490-3p, hsa-miR-378a-5p, hsa-miR-4764-5p, hsa-miR-887-5p, hsa-miR-6131, hsa-miR-4503, hsa-miR-6884-5p, hsa-miR-30c-2-3p, hsa-miR-660-3p, hsa-miR-3667-3p, hsa-miR-190a-3p, hsa-miR-1228-3p, hsa-miR-6790-3p, hsa-miR-4735-5p, hsa-miR-6513-5p, hsa-miR-3689b-3p, hsa-miR-4701-5p, hsa-miR-664a-5p, hsa-miR-1273h-5p, hsa-miR-7112-5p, hsa-miR-6779-5p,
hsa-miR-212-5p, hsa-miR-6878-3p, hsa-miR-6780a-5p, hsa-miR-3189-3p, hsa-miR-6799-5p, hsa-miR-875-5p, hsa-miR-410-3p, hsa-miR-4794, hsa-miR-764, hsa-miR-6883-5p, hsa-miR-6734-3p, hsa-miR-3908, hsa-miR-155-5p, hsa-miR-3144-3p, hsa-miR-4757-5p, hsa-miR-4486, hsa-miR-4691-5p, hsa-miR-149-5p, hsa-miR-6749-3p, hsa-miR-4505, hsa-miR-1228-5p, hsa-miR-6821-3p, hsa-miR-4670-3p, hsa-miR-5193, hsa-miR-450a-1-3p,
hsa-miR-30c-1-3p, hsa-miR-3934-5p, hsa-miR-3689c, hsa-miR-4714-3p, hsa-miR-383-3p
